# RPS6KA3 (ribosomal protein S6 kinase A3)

Organism: Homo sapiens
Source: KEA3, prePPI library
Content: binding partners predicted by PrePPI

Interacting proteins (519):
PLS3, EPHB3, DCLK1, DYRK1A, GDA, BARX1, CDK13, MAST1, LATS1, SIK3, BMPR2, EPHA2, NRK, JAK2, RIPK3, ACVR1B, ULK2, RAD50, AXL, SHANK1, RAD23B, EPHA1, MOK, TRAF6, PRKAA2,
PDGFRA, ULK1, WNK3, PRKD2, PRKG2, CSNK2B, NEK6, NAPRT, FEM1C, LIG4, CSNK1A1, MAP2K3, CSNK1A1L, NEK11, TGFBR1, RPS6KB1, FRS2, GRK2, CHUK, MADD, AKT1, NFKBIA, PDIK1L, LATS2, CLK4,
CDK8, PRKACA, TRIO, CDK11A, PKN1, BMP2K, SRMS, GRB2, CAMK1, CSNK1G1, MAP4K1, BCR, RPS6KA1, SMAD3, TGM2, STK26, RAB5A, EP300, H2AX, FGFR1, TXK, YWHAQ, HMGN2, CDC37, RASA1,
CAMKV, DENND1B, RPS6KC1, CDK12, MAP2K6, CSNK1G3, SMS, TOR1AIP1, MAP2K2, HOOK3, LYN, NRBP1, SIK2, PRP4K, FUS, AKT2, HIPK4, SHC1, DYRK2, HNRNPK, PRKACG, PLD1, CILK1, PRKY, ACVR1,
DAPK2, BRAF, GRIN1, EPHA10, CAPN1, IL6ST, PRKCB, PTK6, STK4, CCNG1, PRKCA, NEK1, TSSK4, CSNK2A1, CAMK2D, CSNK2A3, GRK4, CSK, CDK3, STK17A, HNRNPH1, PLK4, WNK2, CDK9, MARK3,
MAPKAPK3, CCND1, APP, DAPK1, NPEPPS, EPHB2, MELK, BMX, EIF2AK2, VCP, GAK, TSSK6, MAPK8IP3, GRIN2D, EIF2AK1, FYN, MAP2K7, PLK3, MAP4K3, STK3, TRIB2, FGFR3, LRRK2, RTN4, CRK,
MAPKAPK5, KRCC1, CDK18, TBCK, PRKCI, PRKG1, RIOK2, HNRNPH2, TNIK, G3BP1, CRKL, CSNK1G2, MAP3K11, PTPRG, TAB2, SUMO2, ZMYM5, PAK1, CSNK2A2, MAP3K13, STK32C, SMAD2, NEK4, SPEG, HNRNPR,
SQSTM1, MAP3K3, MAP2K1, ESR1, CELSR1, WEE2, JAK3, NLK, MAP3K14, BTK, CSNK1E, HSPA8, STK39, RIPK1, MKNK1, STAT3, MAPK14, YES1, CREBBP, MAPK15, PRKCH, SIK1, PSKH1, SRPK1, SGK2,
MARK2, PDPK1, TBK1, APC, RPS6KL1, CDK14, CTR9, IGF1R, GSTK1, RYK, DMPK, PHKG1, AURKB, ERBB3, TLK1, TLK2, CDC42BPB, EIF2AK3, PRKAR1A, TRAF2, PKN2, NTRK1, MAP4K2, FLNA, NEK2,
PAK2, YWHAG, IKBKB, ACVR2B, MASTL, ABL1, MAP2K4, PSMD1, CAMK2G, TRMT9B, STK24, MUSK, STIP1, TAOK1, DAPK3, MAP3K8, PEAK1, MAST2, KALRN, BAD, ADRB2, NEK3, SYNJ1, PRKAR1B, NOTCH1,
FER, PSKH2, CAMK2A, PKM, UBR2, ROR2, ETV1, PIM1, TEX14, MAP3K6, GBA1, HIPK1, HSP90AA1, MLKL, YWHAB, CDK11B, MARK4, DCLK3, APAF1, NEK10, TAOK3, PIK3R4, PRKAR2A, AURKC, COPB1,
MAP3K20, MATK, MAPK6, IRAK2, MAP4K4, GSK3B, MAP3K2, GRK5, STK17B, CAMKK2, MAGI1, DYRK4, STK25, STAT1, CTNNB1, CCNE1, VRK1, IKBKE, MAP3K7, HSP90AB1, IBTK, PDPK2P, RET, NUMB, CDKL1,
PRKCE, MERTK, LMTK2, PALS1, H3-4, CDK6, RPS6KA2, YWHAE, ROR1, LIMK1, STK36, ABL2, RPS6KA4, HSPA5, ERN1, OXSR1, PAK4, PRKACB, KRT18, TTBK2, LIMK2, BMPR1A, EIF3C, FGR, KSR1,
WWP1, DDR2, PTK2B, ITK, PIM3, MAK, NFATC1, SLK, SHANK3, HTR2A, LCK, ILK, CDC42BPA, CAMK1D, IRAK1, YWHAH, IRS2, PTK2, MAP3K10, MAP3K5, HDAC1, PRKCQ, MED1, IRAK4, ERBB4,
PRKCG, MAPK1, PXK, ROCK1, RPS6KA6, TMEM139, STK40, CDKL2, TGFBR2, MAP3K4, GSK3A, ANKRD17, SP1, PRKAA1, HDAC2, MAPK8, MAP3K12, RIPK2, PKMYT1, PKDCC, PAFAH1B1, PYGO2, CDC42BPG, CSE1L, NUAK1,
MAPT, TTBK1, CREB1, INSR, ERBB2, SMURF1, SCYL2, STRADB, PAK6, YBX1, PHKG2, PNCK, MINK1, IRS1, DFFA, WDR20, HSPA4, DCLK2, RHOA, AKT3, SRC, CLK1, STK38L, PLK2, STK31,
SPTBN1, PRKAR2B, UBE3A, SBK1, MTOR, CHEK1, FGF2, EPHB1, ATP5PF, SYK, TTN, BMPR1B, PRKD3, ARAF, YWHAZ, MAP2K5, PPP2R1B, PDGFRB, NEK9, PLK1, CCND2, BRSK2, RIOK3, PRKDC, STK11,
AAK1, NUAK2, CCND3, ESYT2, TRIM28, CDK5, HNRNPH3, CCNB1, FRK, CSNK1D, RSKR, HIPK2, CDK17, TRIB3, ADAM10, CAMKK1, MAPK3, NR4A1, AURKA, TNK2, MAP4K5, CDK5R1, MAPK9, TRIB1, MAST3,
PRKCD, MAP3K21, RPS6KA5, HMGN1, PTPN11, CAPRIN1, PRKD1, NEK7, SGK3, CDK1, DHX9, ARRB2, ABI1, MRE11, RAF1, UHMK1, ROCK2, STK32B, GRK6, CCNA2, SGK1, NEK5, SYNCRIP, LRRK1, STK38,
SYNJ2, ATM, SNRK, CAMK4, NFKB1, EGFR, MCC, MET, SRPK2, MASP1, HCK, TP53, MAST4, MYLK, LARP4, HNRNPU, PRKX, H3C1, VRK3, RASAL1, ACVR2A, ERN2, CDK2, RPS6KA3, JAK1,
PEA15, RAB23, MAP3K1, PKN3, OSTF1, NHERF1, GRK1, GRK3, FGFR2, TOP2B, RIOK1, CDKN1B, HIPK3, DYRK1B, NEDD4, EEF1G, PRKCZ, CASK, TSSK1B
